Disease: primary congenital glaucoma
Species: Homo sapiens
Database: Rat Genome Database disease ontology annotations
Description: A glaucoma that is characterized by damage to the optic nerves that reduces peripheral vision and leads to blindness, has material basis in mutation in the MYOC gene and appears before the age of 5 without other associated abnormalities.
Identifier: DOID:0050593
Parent terms: is a monogenic disease; is a physical disorder; is a glaucoma; is a Hereditary Eye Diseases
Child terms with annotated genes: buphthalmos (5); hydrophthalmos (7); Primary Congenital Glaucoma 3, D (1); Primary Congenital Glaucoma 3, E (1); Glaucoma 3, Primary Infantile, B (3)
Evidence codes: IAGP association of genotype and phenotype

Genes annotated directly (2):
- CYP1B1 (cytochrome P450 family 1 subfamily B member 1): IAGP from ClinVar PMID:10655546; IAGP from ClinVar PMID:11184479; IAGP from ClinVar PMID:11403040; 15 more
- FREM2 (FRAS1 related extracellular matrix 2): IAGP from ClinVar PMID:25741868

Further genes annotated to more specific terms (6):
- FLT1 (fms related receptor tyrosine kinase 1)
- FOXC1 (forkhead box C1)
- KDR (kinase insert domain receptor)
- LTBP2 (latent transforming growth factor beta binding protein 2)
- TEK (TEK receptor tyrosine kinase)
- TYR (tyrosinase)
